Lymphoid cells in Liver
Homo sapiens, Enrichr library Descartes Cell Types and Tissue 2021

Set type: marker genes of a cell type
Resource: https://descartes.brotmanbaty.org/bbi/human-gene-expression-during-development/

Genes (124):
TCL6, RASAL1, IGHM, PAX5, AIRE, KLRC3, DNTT, TRBC2, LY9, TRAC, SPIB, SLFN12L, CD79A, KLRC2, PRF1, FCRL5, HS3ST1, CNR2, ITK, RORC, KLRC4-KLRK1, IL7R, RNU6-1214P, THEMIS, LAX1,
IGLL5, GRID2IP, IKZF3, RNFT2, IGKC, LCK, VAV3-AS1, EPN2-AS1, ISM2, GNLY, CARD11, FCMR, IGLL1, IL2RB, CD96, FCRL1, VN1R82P, CFAP73, ARPP21, CD8A, CD160, GRIK4, EBF1, BLK, IFNG-AS1,
SLC4A10, SLC8A1-AS1, FAM111B, DAO, ALOX5AP, VPS37D, MS4A1, SH2D1A, KLRF1, CD3D, IL23R, LINC00426, SHISAL2A, SH2D4B, FCRL2, HRK, CD3E, TCL1A, PTGDR, FOXP3, TIGIT, RAG2, LZTFL1, SLAMF6, LEF1-AS1,
NCR1, DTX1, NIBAN3, IGHD, RIBC1, KLRB1, ZNF831, POU2AF1, RASGRP1, CD72, CLEC4C, VPREB3, IRF4, CD79B, P2RX5, BLNK, VPREB1, TRDC, IL32, MAP3K14-AS1, NMUR1, CCR7, GZMM, FCRLA, MME,
CD2, MYBL1, ADAM19, NKG7, EOMES, ANTXRLP1, JCHAIN, GZMA, CD19, LINC00670, LINC01013, BACH2, KLRC1, ZAP70, LTB, IL18RAP, IKZF2, CD247, PCED1B-AS1, LEF1, PYHIN1, BCL11B, LINC00861, CD3G
